Disease: Picornaviridae Infections
Species: Homo sapiens
Database: Rat Genome Database disease ontology annotations
Description: Virus diseases caused by the PICORNAVIRIDAE.
Identifier: DOID:9003470
Synonyms: Picornaviridae Infection; Picornavirus Infection; Picornavirus Infections
Parent terms: is a RNA Virus Infections
Child terms with annotated genes: Cardiovirus Infections (7); Enterovirus Infections (56)
Evidence codes: IEP expression pattern; ISO sequence orthology

Genes annotated directly (7):
- IL25 (interleukin 25): IEP PMID:25273095; ISO PMID:25273095
- MUC5AC (mucin 5AC, oligomeric mucus/gel-forming): ISO PMID:19748999 | severity, IEP PMID:20525715
- TSLP (thymic stromal lymphopoietin): ISO PMID:26100084; ISO PMID:28701507
- CD1D (CD1d molecule): ISO PMID:16809320 | treatment, ISO PMID:19949077
- IL13 (interleukin 13): ISO PMID:19748999
- TNF (tumor necrosis factor): ISO PMID:19748999
- CCL11 (C-C motif chemokine ligand 11): ISO PMID:20644177

Further genes annotated to more specific terms (58):
ACE, ACE2, ACTB, ALOX5, ALOX5AP, BTK, CAST, CD274, CDHR3, COG1, COG5, CTLA4, CX3CL1, CXCL1, CXCL10, CXCL5, CXCL8, CXCR2, CYP1A1, CYP2C19, DEFB4A, DNM1L, EIF2AK2, GPX1, IFNA2,
IFNAR1, IL10, IL1A, IL1B, IL1RN, IL33, IL4, IL6, MGAT5, MIR146A, MX1, PDCD1, PDCD1LG2, PDE12, PRDX5, PVR, REN, RNASEL, SIVA1, SLC22A3, SLC22A4, SLC22A5, ST3GAL1, ST3GAL4, TLR2,
TLR4, TLR7, TLR8, TLR9, TNFRSF1A, TNFSF8, TNFSF9, XRCC1
